Organism: Xenopus laevis
Source: Gene Ontology annotations
Aspect: cellular component
Evidence codes: IEA electronic annotation; ISS sequence or structural similarity

Genes annotated directly (3):
- agk.S (acylglycerol kinase S homeolog): located in, ISS; IEA
- chchd4.L (coiled-coil-helix-coiled-coil-helix domain containing 4 L homeolog): located in, ISS; IEA
- chchd4.S (coiled-coil-helix-coiled-coil-helix domain containing 4 S homeolog): located in, ISS; IEA

Genes annotated directly: located in, IEA (48):
agk.L, aifm1.L, ak2.L, ak2.S, arl2bp.L, chchd7.L, ciapin1.L, coa5.L, coa6.L, coa7.L, coa7.S, cox17.L, cox17.S, cycs.L, cycs.S, cyct.L, cyct.S, gfer.L, htra2.S, micu1.S, micu2.L, micu2.S, micu3.L, mix23.S, myoc.L,
myoc.S, ndufa8.L, ndufa8.S, ndufb7.L, ndufb7.S, ndufs5.L, nme4.L, nme4.S, opa1.L, opa1.S, pnpt1.S, ppox.L, prelid1.L, prelid1.S, prelid2.L, prelid3a.L, prelid3b.L, prelid3b.S, suox.L, suox.S, them4.L, triap1.L, triap1.S

Further genes annotated to more specific terms (3):
timm10.L timm10.S timm9.L

GO term: mitochondrial intermembrane space
The region between the inner and outer lipid bilayers of the mitochondrial envelope.
Identifier: GO:0005758
Synonyms: mitochondrial envelope lumen
Parent terms: is a organelle envelope lumen; part of mitochondrial envelope
Child terms with annotated genes: mitochondrial intermembrane space chaperone complex (3)
